# AMR iModulon

Organism: Acinetobacter baumannii AB5075
Source: iModulonDB, dataset precise139
Method: independent component analysis of an RNA expression compendium
Expression variance explained: 1.03%

Member genes:
- ABUW_0544: hypothetical protein
- ABUW_1586: glutamine synthetase [Amino acid transport and metabolism]
- ABUW_3684: hypothetical protein
- ABUW_4046: hypothetical protein [Function unknown]
- ABUW_4047: hypothetical protein [Transcription]
- sul1 (ABUW_4048): dihydropteroate synthase [Coenzyme transport and metabolism]
- qacEdelta1 (ABUW_4049): cation/cationic drug membrane transport protein [Inorganic ion transport and metabolism]
- ABUW_4050: dihydrofolate reductase [Coenzyme transport and metabolism]
- ABUW_4052: bla(GES-14) [Defense mechanisms]
- strB (ABUW_4055): Streptomycin resistance protein B [Defense mechanisms]
- strA (ABUW_4056): Aminoglycoside phosphotransferase [Nucleotide transport and metabolism]
- aadA1 (ABUW_4057): aminoglycoside 3''-adenylyltransferase aadA1 [Function unknown]
- cmlA (ABUW_4059): Chloramphenicol resistance protein [Amino acid transport and metabolism]
- aadB (ABUW_4060): 2'-aminoglycoside nucleotidyltransferase AadB [Function unknown]
- intI (ABUW_4061): IntI1 integrase [Replication, recombination and repair]

Function: Antimicrobial resistance island on p1AB5075 plasmid
Category: Plasmid
